Transcription factor: ZNF502 (zinc finger protein 502)
Species: Homo sapiens
Database: DoRothEA, low-confidence levels D and E
Confidence scale: A (highest, curated) to E (lowest, predicted from motifs or co-expression)

Confidence E, positive mode of regulation (438):
AARSD1 ABCA5 ABCC10 ACP2 ACSM1 ADAR ADGRL3 ADRA2A AHCYL1 AK4 AKT2 ALPK1 ANAPC7 ANKRD13D ANKRD6 ANP32D APPBP2 APRG1 ARAP3 ARFGAP2 ARHGAP17 ARID1A ARL6IP5 ARPP21 ASB18
ASTE1 ATF7IP ATG4B ATP7B ATP9B ATPAF1 AUH BBC3 BCL2L12 BMAL1 BRK1 BTBD8 C10orf88 C11orf98 C1orf116 C7 CABLES1 CACNA1C CCDC91 CCN5 CCNB3 CD40 CDK1 CELSR2 CENPB
CENPC CERCAM CES3 CFAP126 CHI3L2 CLASP2 CLEC10A CMA1 CNGB1 CNOT10 CNTRL COIL COMMD2 COMMD9 COPS5 COTL1 CRLF2 CSKMT CSTF1 CTLA4 CYP2C18 CYP2C19 CYP4X1 CYSLTR2 CYTH3
DBR1 DDX10 DDX18 DEFB104A DEFB115 DEGS2 DEUP1 DLK2 DNAJA4 DOCK10 DOCK5 DOK1 DPEP3 DUSP4 ECHS1 ECT2 EIF2B1 EIF2D EIF5 ELAVL4 ENOX2 EPN1 ERCC4 ERMN ERVW-1
ETNK1 ETV4 EXOSC2 FA2H FASTKD3 FBXO9 FERRY3 FHAD1 FHL1 FRMD3 GAB3 GABRA5 GARNL3 GDE1 GDNF GEMIN2 GJB2 GLO1 GPSM3 GSKIP GTPBP10 HDAC6 HEMGN HIP1R HMGA2
HNF1A HNRNPM HSD17B2 HSF4 HSPA6 HYDIN IDH3A IFIT5 IKZF1 INPP4B INTS14 INTS3 IRF3 ITLN1 JAKMIP3 JAML KAAG1 KBTBD12 KCTD10 KDM1B KIF18A KIN KLRK1 KMT2C KRT34
KRT86 LIMS1 LIMS3 LINS1 LIPK LMO3 LMOD3 LOXL3 LRIF1 LTA LTBP1 LYAR MAEA MAGEA11 MAP1LC3B2 MAP3K7CL MARCHF1 MCMDC2 MCTP1 MED12L METTL14 METTL18 MFF MFN1 MFSD1
MGLL MMP23B MMRN1 MOBP MPPED1 MROH7 MRPL50 MRPS17 MS4A6A MSL1 MTERF1 MTERF3 MTRF1 MYH9 MYLK MYO6 NAPG NBPF3 NCBP3 NCOA5 NDN NDRG2 NDRG4 NDUFS5 NEK5
NFXL1 NLRP11 NOL11 NOL9 NPEPPS NPLOC4 NRG1 NSD3 NSUN2 NSUN6 NUP214 NUP35 NUP54 NXN OAZ3 OBI1 OLFML2B OR2AP1 OR4D11 OR52A1 OR52E4 OR5B12 OR6M1 OR8B2 OR8B3
P2RY10 PACRGL PALM2AKAP2 PAPPA2 PCDHGA1 PCDHGA12 PDCD6IP PDE1A PDPK1 PDZRN4 PELI1 PF4V1 PGBD1 PHACTR3 PHF1 PIGT PIRT PLEKHS1 PLP2 PMS1 PNPO POC5 PODNL1 POFUT3 POLR3F
PPA2 PPFIA1 PPIP5K2 PPP1R3F PPP2R3B PRKACA PRKAG2 PRKCG PRMT8 PTH1R PTK7 PWWP2A QTRT2 RAE1 RAI14 RAMAC RAVER2 RBCK1 RBKS RBM26 RCCD1 RGS1 RGS17 RGS6 RHOBTB1
RMI1 RNASEL RNF17 ROBO2 RPS6KA3 RRP12 RSPO2 RUFY2 RUNX1 SAAL1 SAMD3 SCN5A SCN9A SDCBP2 SEC11C SEMA3E SEMG1 SEMG2 SERPINA3 SETD1A SETD2 SHROOM3 SLAIN2 SLC18B1 SLC1A4
SLC1A6 SLC26A5 SLC30A9 SLC4A8 SLC6A5 SLC9B2 SLIRP-OT1 SMARCAD1 SOS1 SP9 SPATA16 SPG11 SPRYD4 SRPX2 STXBP6 SYCP2L SYT12 SYT14 TADA1 TADA2A TBC1D3H TBC1D3L TET1 THNSL1 THOC2
THRAP3 TIMM21 TIPIN TMCO6 TMEFF1 TMEM101 TMEM11 TMIGD1 TMX1 TNFSF13B TNR TNRC6A TOE1 TPD52 TPP1 TPST2 TRIM21 TRIM38 TRIM6 TRIM6-TRIM34 TRMT10C TRMT2B TRMT5 TRMT61B TSEN2
TSFM TSPAN18 TSPAN8 TTC9B TYRP1 UBAP1L UBFD1 UGT1A6 UMPS UNC13C USP40 USP46 USP51 UTP15 UTP23 UVRAG VCAN VEPH1 VIPR2 VMA12 VOPP1 VPS72 WDR36 WDR41 WDR53
WDR89 WDTC1 WNT11 WNT4 XPO7 YAE1 ZBED5 ZBED8L ZBTB38 ZBTB49 ZC3HC1 ZCCHC24 ZFP3 ZFP37 ZFP82 ZNF100 ZNF112 ZNF134 ZNF14 ZNF140 ZNF175 ZNF180 ZNF181 ZNF195 ZNF197
ZNF202 ZNF212 ZNF222 ZNF225 ZNF268 ZNF285 ZNF343 ZNF350 ZNF354A ZNF426 ZNF461 ZNF480 ZNF501 ZNF527 ZNF544 ZNF549 ZNF582 ZNF583 ZNF585B ZNF587 ZNF587B ZNF606 ZNF613 ZNF623 ZNF638
ZNF665 ZNF671 ZNF691 ZNF7 ZNF75A ZNF77 ZNF786 ZNF84 ZNF879 ZRANB2 ZSCAN12 ZSCAN21 ZSCAN25
